Organism: Homo sapiens
Source: ChEA3 tissue library, breast
Content: genes co-expressed with the factor in samples of this tissue

Co-expressed genes (300):
NPM1P2, PCDHA2, IFNWP2, SPATA31D2P, AZIN2, OR2S1P, MYNN, GJD3, ASCL5, RP11-468E2.6, SMARCD1, KRTAP23-1, RP11-368M16.5, DNAJC19P2, RP11-359P18.8, TBC1D3P6, EEF1DP8, DUX4L12, HAND1, POU5F1P2, RP11-31H15.2, GEMIN2P1, COX11P1, RP11-64C12.9, TRMT112P7,
OR9G9, RP11-357G3.1, IPPKP1, AHCYP4, RFKP1, CSTP1, RP11-453D16.1, CRIPTOP7, ZFYVE9P2, GS1-388B5.5, RP11-85L21.5, AC092568.1, PIK3R5, H2ACP1, OR6C3, VGLL2, AP000350.7, PRLHR, SLC47A1P1, RP11-260A9.1, UBA52P5, RP11-5P18.11, SRIP1, SPATA3, UBQLN4P1,
OR2W5, LRRC14, PCDHA8, OR13C6P, THAP7, AP000457.2, ABT1P1, CDK2AP2P2, SNX18P27, RP11-261B23.1, RP11-34H11.3, RPS12P27, MTCO2P24, NPFF, RP5-1025A1.2, OR7G1, OR1L8, CEACAMP3, PAWRP1, IGHVII-30-1, RP11-314A15.2, ITGB7, OR1M4P, CCKAR, RP11-332G1.1,
MARK2P14, IGLV3-30, OR10G3, CTD-2509G16.1, GGN, H2AZP1, CHCHD2P8, RP4-657M3.2, SAPCD2P2, RP11-793H13.10, HTR6, FMO8P, RP11-59K5.1, RP11-467D10.2, MTND1P26, IGHVII-31-1, TMEM247, RP11-326L9.2, IGLCOR22-2, RPS2P28, SALL4P5, GS1-388B5.4, OR5M12P, SAPCD2P4, TREHP1,
TNP1, EEF1GP7, Z84721.4, RP11-218C23.1, TRBVB, AC006499.3, MYBBP1A, WI2-2334D6.1, CDRT15P1, RP11-438F14.10, BUB1B-PAK6, RP11-73M18.11, SPMIP10, CH507-236L23.2, CH507-338C24.2, RP11-876N24.1, RP11-340I6.4, RP5-879K22.1, OR2G2, PDX1, OR2G6, PEX16, RP11-812E19.5, HCRTR1, ANKRD54P1,
REG3A, KLHL18, SPHKAP, KLK1, RP11-379K17.2, RSPO3, VDAC2P3, RP11-123G9.1, RP1-31B8.1, FRMD1, MAF, NIPA2P5, ENTR1P2, MYH7, MTCO1P51, KLHL22, DND1P1, PCDHA12, CROCCP1, RP11-74M13.6, RP11-670N15.2, RP11-467H10.1, SLC22A2, RP11-259G18.1, LL0XNC01-116E7.1,
RHBDL3, CH17-248H7.3, RP11-677O4.4, PCDHA9, ATP6V1G1P3, CAPNS1P1, OR2W4P, RPL7P43, CCR9, AC018641.7, OGFOD2, ABCF2P1, CIMAP2, ITLN2, ANHX, GLULP6, DUX4, CTF1, RP11-613F7.1, TUBA3GP, RPL7AP65, AC104389.32, OR8J3, ZDHHC19, HIRAP1,
THRAP3P1, SLC6A21P, ELFN1, GUCY2F, MAST4, RP5-1119A7.11, DAZAP2P1, SLC35G4, HMGN2P35, MUL1, DNAJA1P3, CAP1P2, RP11-3M1.3, BCRP4, CHRNA6, CTBP2P6, RP11-12A20.7, RBM17P2, POM121L14P, BTG1P1, RP3-407E4.4, TNIP2, NIFKP9, RP1-172N19.4, POLRMTP1,
RP11-764I5.1, AC004069.1, RP11-368M16.9, IFT70A, SGCZ, DRC2, CCL3P1, NUP210P2, AC005014.5, CHCHD2P4, RP11-536C10.12, MTND4P1, RPL35AP19, RP5-1121H13.1, OR4G1P, C5orf52, FAM182B, UBA52P3, RP5-837I24.1, CLEC4M, RP11-93I21.2, RP11-958J22.2, RP1-137F1.3, IQCF5, NAGPA,
RP1-28C20.1, RP11-22N12.2, SLC35E1P1, TCEA1P3, STX1B, NMRK2, RP11-385N17.3, LMAN2, LL0XNC01-221F2.2, RP11-123N4.4, RP11-174O3.3, RP11-96J15.1, ZSWIM8, CENPUP1, LCE1E, GRID2, LPAR2, RP11-85D18.1, KATNBL1P1, MTCO2P33, GPR79P, RP11-471N19.1, TMCO5B, FAM90A20, LL0YNC03-29C1.1,
GRIK5, THAP4, CTD-2192J16.20, KCNIP3, PABPN1L, YJU2, PRLH, SCMH1, IGLVV-58, ZNF513, AC027612.4, TRIM15, SLC45A1, DUSP2, AP001258.5, JMJD7, TMEM202, TOB2, EEF1GP8, GPS2P2, LUC7L, IGLV3-32, OR5C1, RP11-613H2.1, GORAB,
LA16C-60G3.7, MTND2P4, GRIN3A, RP3-348I23.3, AC092646.1, SMAD7, RP11-294C11.5, RP11-449I17.9, SNRPCP11, H2BC14, BORCS6, ANKRD30BP3, RP11-100G15.7, RP11-548K23.11, NTMT1, RP11-30M20.1, MBLAC1, RPL5P33, RAB19, MGAT5B, ZNF740, MDH1B, RPS4XP20, THEMIS3P, PMPCAP1

Transcription factor: PRDM12 (PR/SET domain 12)
